Transcription factor: NAIF1 (nuclear apoptosis inducing factor 1)
Species: Homo sapiens
Database: ChEA3 tissue library, adipose
Content: genes co-expressed with the factor in samples of this tissue

Co-expressed genes (300):
VPS37D, DDX49, MPV17L2, BRMS1, EMC8, SNPH, DOLK, PARS2, DIABLO, SNAP47, EXOSC4, B3GALT6, HPS6, YIF1B, PYCR3, WDR25, CDK5, TLCD1, GCAT, MAPK12, DPP3, RRP1, POLD2, ZNF837, ARMC6,
SLC66A1, UFSP1, APEH, DOLPP1, MRM3, PMPCA, PUSL1, VAX2, POMGNT1, PINX1, TIMM22, APRT, C1QBP, ECE2, RPUSD1, BLOC1S4, JMJD4, LARS2, MED19, EMC10, ABHD8, CBX8, TP53RK, FBXO10, ITPA,
TTLL12, MRPS16, RPS2P32, COA4, DEAF1, MAP2K2, ZNF48, GMPPA, NCLN, AEN, C1orf53, DDX28, TRIM32, SLC61A1, TBL2, TIGD5, RNF215, RUVBL1, YIF1A, CCDC134, FIBP, MMAB, GJD3, ZNF771, FAHD1,
RAC3, ATP5MF-PTCD1, TMEM101, ISOC2, FAM86JP, NKIRAS2, TMEM177, FAM53A, RRP9, RPP40, NUDT16L1, RSPH9, FLYWCH2, SAC3D1, UQCC4, ALG1, B9D1, CIAPIN1, MRPL37, RPP25L, VPS25, EI24, NIPSNAP1, SNRPN, AP2S1,
TP53I3, TRUB2, MTFP1, SARS2, VPS18, LRRC41, SPHK2, ZNHIT2, BCAT2, ST6GALNAC4, CCT3, MRPL57, NUDT19, MRPS12, AP5S1, SRPRB, ZMYND19, LSM4, MON1A, SIGMAR1, NOA1, TSEN34, HSCB, SPINDOC, EIPR1,
XXYLT1, ALDOA, PDF, FRMD8, HARBI1, TBCC, GNB1L, ENDOG, PSMD3, FBXW9, BOLA2, RPS19, TARBP2, UQCRFS1P1, DNAJA3, SHC1, DPCD, RP11-80H18.3, PSMG3, LRRC47, SLC2A6, SUMF2, RPS10-NUDT3, HACD1, MAP6D1,
STK32C, MARS2, TIMM13, ANKRD9, COPE, AP1S1, COMMD5, CINP, ADRM1, HYAL3, RPL26L1, RNF40, B3GAT3, TPGS1, MRPL14, SIL1, SLC25A11, CTC-260F20.3, GGACT, COPS7A, MRM1, SLX9, GAMT, RUVBL2, RPUSD2,
YARS2, NME1, AARS2, BSG, LONP1, FASTKD4, SHBG, CLTA, MAIP1, TUBGCP2, NR2F6, ZMAT5, PIERCE1, ABCF2, DDX31, XPNPEP1, GDF11, ECSIT, BOP1, AIMP2, TOMM5, MRPL28, TRAF7, ZBTB42, PGAP6,
GFUS, ENTR1, TBL3, RP11-234B24.6, RHBDL1, GEMIN7, TTI1, PPP1R14B, TMED1, VANGL1, SMPD2, TSFM, PDSS1, CCT7, ZNHIT1, HACL2, NOC2L, ATAD3A, CIDECP1, PCYT2, CCDC71, PPP2R1A, YIPF2, POP7, PSMC4,
ALKBH1, ANKRD13B, ZNF672, ANKRD24, NACC1, ALG3, ALDH1B1, GSS, SCAP, ASL, POMGNT2, ESRRA, NCDN, C8orf82, AP2A1, MRPL44, SLC25A1, DMAC2, GRPEL1, MED20, RHBDD3, PANO1, APEX2, UBTD1, PRELID1P1,
PRDX4, HSD11B1L, PACSIN3, EBP, ACOT8, AC004967.7, MRPL4, ADCK5, CLPB, TMEM161A, ZSWIM3, NRL, DESI1, HEATR6, CCDC85B, ACY1, TALDO1, TSSC4, ZNF497, THAP11, SLC25A38, CCDC167, CCDC51, MCRIP2, TST,
SLC25A15, METRN, ESPNL, FARSA, SCO2, QPCTL, OGFR, TWF2, FDXR, MSL3B, RPL32P29, SMG8, RPS5, TMEM250, G6PC3, SLC39A3, DVL2, TBCCD1, EFNA4, ALG12, SLC27A4, PNPO, ATPAF2, ELK1, WDR12
